Organism: Homo sapiens
Source: ChEA3 tissue library, cervix
Content: genes co-expressed with the factor in samples of this tissue

Co-expressed genes (300):
PLEK2, CCDC68, SOX17, SH3KBP1, PGAP4, PRKCQ, AC005336.4, THAP10, SERINC2, PERP, IL20RA, CAPN2, GJB3, CORO1C, STK39, TMEM121, EPDR1, ISY1-RAB43, PEA15, PSMD4P1, ALOXE3, FAM3C2P, YWHAQ, NT5E, BAIAP2L2,
KLK14, PAK2, IL17D, S100A16, SERPINB5, LHX1, CD109, TUBAL3, ARF6, HNRNPUL2, TFDP1, KRT7, AL109923.1, DSTN, IL22RA1, YWHAB, MYH16, SLC9A1, RP11-1365D11.1, ARHGEF35, UBE2R2, LRRCC1, TPBG, BNIP3P11, SLC9A2,
AIDA, TSPAN15, BIK, NAA50, CLDN7, ANXA10, ANXA2, MAPK6, BTC, RP11-989E6.13, TAX1BP3, B3GNT3, ALCAM, CHMP4B, ZNF879, LNX2, ARCN1, KAT14, HAS3, RAB14, STEAP1, MAP4K4, PRR5-ARHGAP8, LHX6, CLDN1,
FKBP1A, CPOX, F3, TBX18, FBXL21P, MRGPRX3, HOOK1, STAU1, ACE2, CFAP184, SZRD1, RAB7A, COMMD7, UBE2J1, TPM4, FLRT3, MANEA, ELK3, KPNA3, SLC6A15, DSG2, AL022067.1, C18orf54, HNRNPA1P33, ERO1A,
SLITRK6, BEX2, CGB8, ZNF658, EVA1A, ARB2BP, SMIM24, CYGB, EFNB2, PCDHA11, PTHLH, UAP1, DCBLD2, STYK1, ARMCX5, RBM46, OCIAD2, HMGA1P1, PTPN12, NFYA, CAP1, MATN3, GPR39, EPCAM, NDFIP2,
SUMO3, RPL7AP28, DSTNP1, FBXO45, SLC38A5, RSPO4, BNIP3P17, RP11-312J18.5, S100A14, LSM14A, PXN, EPHB2, RIPPLY2, MMGT1, STEAP1B, ZNF732, GAST, ARPP19, FGF5, VEGFC, HTR7, EIF2S2, TNS4, TFPI2, MPZL2,
PCDHAC1, S100A10, ADGRF4, NETO1, MGLL, QRFPR, HERPUD2, NET1, HOXA4, TSPAN1, DCTD, FERMT1, ELOVL4, ANXA3, FAM3C, GABRA5, SLC26A7, RPS26P4, CAMK2N1, WIF1, CDCA7L, CDV3, FST, RP11-111F5.2, INSYN2B,
RAB38, BEX1, TGFA, KCNQ5, POPDC3, COL22A1, PTBP3, CST3, VSTM2L, INPP4B, ARL6, ESM1, PRNP, FAM219A, WASF2, VAPB, LAMC2, MAGEE1, TTLL11, TMSB10, ACTR2, OR2W3, ZBED2, GPAT2, SMCO2,
MSN, MBOAT2, TRAM1L1, ESX1, CDHR1, DENR, ZNF878, PPP1R14C, LAMB3, ASIC2, TOP1, BNC1, CD44, RPSAP52, ALDH1A3, SEPTIN10, ZNF354C, RNF6, TPM3, RP11-478C6.6, TAB2, CMAS, CTD-2514C3.1, LRRC8C, CCNI,
CDC42, YWHAE, ARL4C, ZNF658B, HMGA2, SOX30, GYG1P1, PNLIPRP3, APCDD1L, SNX25P1, CAMSAP2, LAMA3, AC087762.1, INKA1, RP11-550F7.1, EMB, RP11-402P6.12, RGS20, IFT52, GPR150, RP11-163O19.8, PLPPR5, SOX9, TMBIM1, BCRP4,
TIGD4, NTM, RAMACL, HMGA1P8, FGFBP1, PPIAP9, TRPC1, CDS1, KRT19P1, RHOD, C1orf116, IFI27L2, PTGES3, ITGA6, SOX7, LIPM, SORCS3, RAG1, PGAM1, GNPNAT1, HMGN2P31, HHLA1, CYP24A1, SLBP, PMS2P10,
PCNPP3, TGFBI, C14orf39, HCG4B, EEF1A1, RAC1, PATL1, HTR1B, PREP, RAP2A, SPIN1, AD000091.3, PCNP, HEBP2, ANKRD20A10P, PIP4K2C, TINAGL1, KDF1, RP11-1166P10.1, EMP1, CD164, CDH3, F8A1, GCK, HERC3

Transcription factor: ZNF229 (zinc finger protein 229)
